Gene set: acinar cell
Species: Danio rerio
Database: FishEnrichr library Anatomy GeneRIF
Set type: genes linked to the term through PubMed papers that mention both

Genes (13):
- bhlha15 (basic helix-loop-helix family, member a15)
- cftr (CF transmembrane conductance regulator)
- dnmt1 (DNA methyltransferase 1)
- ihha (Indian hedgehog signaling molecule a)
- jag1b (jagged canonical Notch ligand 1b)
- jag2b (jagged canonical Notch ligand 2b)
- met (MET proto-oncogene, receptor tyrosine kinase)
- nr5a2 (nuclear receptor subfamily 5, group A, member 2)
- ptf1a (pancreas associated transcription factor 1a)
- rpl36 (ribosomal protein L36)
- shha (sonic hedgehog signaling molecule a)
- sox9b (SRY-box transcription factor 9b)
- vdra (vitamin D receptor a)
